# NAD transmembrane transport

Organism: Saccharomyces cerevisiae S288C
Source: Gene Ontology annotations
Aspect: biological process
Evidence codes: IBA biological aspect of ancestor; IDA direct assay; IGI genetic interaction; IMP mutant phenotype

The process in which a nicotinamide adenine dinucleotide is transported across a membrane; transport may be of either the oxidized form, NAD, or the reduced form, NADH.

Genes annotated directly (2):
- YEA6 (NAD+ transporter): involved in, IGI with YIA6 PMID:16291748; IMP PMID:16291748; IBA
- YIA6 (NAD+ transporter): involved in, IDA PMID:16291748; IGI with YEA6 PMID:16291748; IMP PMID:16291748; IBA

Identifier: GO:0035352
Synonyms: NAD membrane transport
Parent terms: is a NAD transport; is a purine-containing compound transmembrane transport; is a nucleotide transmembrane transport
Child terms with annotated genes: mitochondrial NAD transmembrane transport (2)
